Organism: Homo sapiens
Source: Enrichr library Chromosome Location hg19
Set type: genes lying in a chromosome band
Resource: http://hgdownload.cse.ucsc.edu/downloads.html

Genes (181):
OR10C1, HLA-DPB2, OR12D3, OR2J1, HSD17B8, MICA, MIR877, EGFL8, OR2B3, HLA-B, TAP2, DDX39B, HLA-G, MUC21, HLA-DMA, MDC1, BAG6, DDX39B-AS1, RPP21, TRIM31-AS1, PRR3, PPP1R11, NCR3, MIR6721, MPIG6B,
LINC01556, HLA-F, NFKBIL1, ATAT1, PPT2-EGFL8, LOC100129636, CLIC1, GPANK1, LTA, MIR3135B, LOC101929163, PSMB9, HLA-DMB, MIR4646, ABHD16A, HLA-DQB2, RNF5, OR14J1, HLA-DQB1-AS1, TRIM27, HCG18, LOC101929006, LOC100507547, PPT2, CSNK2B,
POLR1H, POU5F1, ATP6V1G2, PSORS1C3, HLA-F-AS1, PRRT1, GTF2H4, HLA-J, C2-AS1, COL11A2, ABCF1, PSORS1C2, SNORD84, HCG15, HLA-DPA1, PSMB8, RNF39, SFTA2, NRM, LOC105375014, HLA-DQA2, HCP5B, HLA-H, OR11A1, APOM,
TNXB, CDSN, LY6G6F, PPP1R10, C6orf15, GABBR1, TRIM15, HCG9, LY6G5C, NOTCH4, RNF5P1, MIR4640, TRIM39-RPP21, BTNL2, OR2W1, LINC01623, ATP6V1G2-DDX39B, HCG22, GPSM3, HCG24, DHX16, TAP1, PSMB8-AS1, LST1, BRD2,
AGPAT1, ZNF311, HCG20, LOC554223, MCCD1, CCHCR1, HCG4, HLA-DPB1, MIR6832, OR12D2, AGER, HLA-DOA, LY6G5B, IER3, C6orf47, MIR219A1, OR2H1, MAS1L, DDAH2, MUC22, PBX2, HLA-A, PRRC2A, LINC00243, TRIM39,
ZFP57, SLC39A7, SNORD32B, HCG25, UBD, LINC01015, MOG, IFITM4P, C2, OR2H2, LINC01149, PPP1R18, OR12D1, NEU1, SNORA38, DDR1, SNORD117, LOC100294145, GNL1, MRPS18B, FLOT1, MSH5, CFB, HCG23, OR5V1,
RING1, VARS2, LY6G6D, HLA-E, TUBB, LTB, VPS52, HCG4B, MDC1-AS1, LY6G6C, TNF, HLA-C, PSORS1C1, TRIM31, MIR6891, RXRB, LY6G6E, HCG17, OR2J2, HLA-DRA, POLR1HASP, TRIM26, TCF19, TSBP1, MIR6833,
TRIM40, MICB, OR2J3, TRIM10, HLA-L, C6orf136

Set: chr6 mann hap4
